# cdc7

Organism: Homo sapiens
Source: Harmonizome dataset GeneRIF Biological Term Annotations
Set type: biological term
Association: gene-biological term associations from literature-supported statements describing functions of genes
Measurement: association by literature curation

cell division cycle 7. This gene encodes a cell division cycle protein with kinase activity that is critical for the G1/S transition. The yeast homolog is also essential for initiation of DNA replication as cell division occurs. Overexpression of this gene product may be associated with neoplastic transformation for some tumors. Multiple alternatively spliced transcript variants that encode the same protein have been detected. [provided by RefSeq, Aug 2008] (NCBI Entrez Gene Database, 8317)

Genes (15):
XPO1, MCM2, CDC45, CDK2, DBF4, TOB1, CINP, MAPK14, MCM4, ATR, TP53, CDT1, DBF4B, PPHLN1, CDC7
